GO term: regulation of tolerance induction to self antigen
Species: Mus musculus
Database: Gene Ontology annotations
Description: Any process that modulates the frequency, rate, or extent of tolerance induction to self antigen.
Identifier: GO:0002649
Parent terms: is a regulation of tolerance induction
Regulates: regulates tolerance induction to self antigen
Child terms with annotated genes: positive regulation of tolerance induction to self antigen (1)
Aspect: biological process
Evidence codes: TAS traceable author statement

Genes annotated directly (1):
- Ccr7 (C-C motif chemokine receptor 7): involved in, TAS PMID:17785582

Further genes annotated to more specific terms (1):
Tgfbr2
